microRNA set: serine-type endopeptidase activity (GO:0004252)
Species: Homo sapiens
Database: miEAA, GO Annotations indirect mature

microRNAs (664):
hsa-let-7a-5p, hsa-let-7b-5p, hsa-let-7c-5p, hsa-let-7d-5p, hsa-let-7e-5p, hsa-let-7f-5p, hsa-let-7g-5p, hsa-let-7i-5p, hsa-miR-1-3p, hsa-miR-100-5p, hsa-miR-103a-3p, hsa-miR-106a-5p, hsa-miR-106b-5p, hsa-miR-107, hsa-miR-10a-5p, hsa-miR-10b-3p, hsa-miR-10b-5p, hsa-miR-1178-3p, hsa-miR-1179, hsa-miR-1182, hsa-miR-1185-1-3p, hsa-miR-1185-2-3p, hsa-miR-1197, hsa-miR-1206, hsa-miR-1208,
hsa-miR-122-5p, hsa-miR-1224-3p, hsa-miR-1233-5p, hsa-miR-1238-3p, hsa-miR-1238-5p, hsa-miR-124-3p, hsa-miR-1245a, hsa-miR-1247-3p, hsa-miR-1247-5p, hsa-miR-1248, hsa-miR-1249-5p, hsa-miR-125a-5p, hsa-miR-125b-5p, hsa-miR-126-3p, hsa-miR-126-5p, hsa-miR-1260a, hsa-miR-1260b, hsa-miR-1262, hsa-miR-1265, hsa-miR-1266-5p, hsa-miR-127-3p, hsa-miR-1273h-5p, hsa-miR-1276, hsa-miR-128-3p, hsa-miR-1281,
hsa-miR-1285-3p, hsa-miR-1288-3p, hsa-miR-129-5p, hsa-miR-1295b-5p, hsa-miR-1296-5p, hsa-miR-1299, hsa-miR-1301-3p, hsa-miR-1302, hsa-miR-1303, hsa-miR-1304-3p, hsa-miR-1306-5p, hsa-miR-1307-3p, hsa-miR-130b-3p, hsa-miR-130b-5p, hsa-miR-132-3p, hsa-miR-1324, hsa-miR-133a-3p, hsa-miR-133a-5p, hsa-miR-133b, hsa-miR-1343-3p, hsa-miR-1343-5p, hsa-miR-135a-5p, hsa-miR-138-5p, hsa-miR-139-3p, hsa-miR-139-5p,
hsa-miR-140-3p, hsa-miR-140-5p, hsa-miR-142-3p, hsa-miR-143-3p, hsa-miR-143-5p, hsa-miR-144-5p, hsa-miR-145-5p, hsa-miR-146a-5p, hsa-miR-146b-5p, hsa-miR-148a-3p, hsa-miR-148b-3p, hsa-miR-149-3p, hsa-miR-150-5p, hsa-miR-152-3p, hsa-miR-155-5p, hsa-miR-15a-5p, hsa-miR-15b-5p, hsa-miR-16-5p, hsa-miR-17-5p, hsa-miR-181a-5p, hsa-miR-1827, hsa-miR-186-5p, hsa-miR-18a-3p, hsa-miR-18a-5p, hsa-miR-18b-5p,
hsa-miR-1908-5p, hsa-miR-1910-3p, hsa-miR-1912-3p, hsa-miR-1914-5p, hsa-miR-1915-3p, hsa-miR-192-5p, hsa-miR-193a-3p, hsa-miR-193a-5p, hsa-miR-193b-3p, hsa-miR-193b-5p, hsa-miR-194-5p, hsa-miR-195-5p, hsa-miR-196a-3p, hsa-miR-197-3p, hsa-miR-1972, hsa-miR-1976, hsa-miR-199a-3p, hsa-miR-19a-3p, hsa-miR-19b-3p, hsa-miR-200a-3p, hsa-miR-202-3p, hsa-miR-203a-3p, hsa-miR-203a-5p, hsa-miR-204-3p, hsa-miR-204-5p,
hsa-miR-20a-5p, hsa-miR-20b-5p, hsa-miR-21-5p, hsa-miR-210-5p, hsa-miR-211-3p, hsa-miR-211-5p, hsa-miR-2110, hsa-miR-2114-3p, hsa-miR-215-3p, hsa-miR-215-5p, hsa-miR-216b-3p, hsa-miR-218-5p, hsa-miR-219b-3p, hsa-miR-22-3p, hsa-miR-221-3p, hsa-miR-222-3p, hsa-miR-223-3p, hsa-miR-224-3p, hsa-miR-224-5p, hsa-miR-2276-5p, hsa-miR-2277-3p, hsa-miR-23b-3p, hsa-miR-24-3p, hsa-miR-25-3p, hsa-miR-25-5p,
hsa-miR-26a-5p, hsa-miR-26b-5p, hsa-miR-27a-3p, hsa-miR-27b-3p, hsa-miR-296-3p, hsa-miR-298, hsa-miR-29a-3p, hsa-miR-29b-2-5p, hsa-miR-29b-3p, hsa-miR-29c-3p, hsa-miR-302a-5p, hsa-miR-302b-5p, hsa-miR-302c-3p, hsa-miR-302d-5p, hsa-miR-302f, hsa-miR-30a-3p, hsa-miR-30a-5p, hsa-miR-30b-3p, hsa-miR-30d-3p, hsa-miR-30e-3p, hsa-miR-3116, hsa-miR-3123, hsa-miR-3126-5p, hsa-miR-3127-3p, hsa-miR-3135b,
hsa-miR-3150a-3p, hsa-miR-3150b-3p, hsa-miR-3151-3p, hsa-miR-3152-5p, hsa-miR-3153, hsa-miR-3155a, hsa-miR-3155b, hsa-miR-3156-5p, hsa-miR-3157-3p, hsa-miR-3159, hsa-miR-3160-3p, hsa-miR-3162-3p, hsa-miR-3167, hsa-miR-3170, hsa-miR-3174, hsa-miR-3175, hsa-miR-3185, hsa-miR-3187-3p, hsa-miR-3187-5p, hsa-miR-3189-5p, hsa-miR-3190-5p, hsa-miR-3191-5p, hsa-miR-3192-3p, hsa-miR-3192-5p, hsa-miR-3194-3p,
hsa-miR-3195, hsa-miR-3197, hsa-miR-3199, hsa-miR-320a-3p, hsa-miR-320b, hsa-miR-320c, hsa-miR-320d, hsa-miR-326, hsa-miR-328-5p, hsa-miR-330-5p, hsa-miR-331-3p, hsa-miR-335-3p, hsa-miR-335-5p, hsa-miR-338-3p, hsa-miR-33a-3p, hsa-miR-33a-5p, hsa-miR-342-3p, hsa-miR-34a-5p, hsa-miR-34b-3p, hsa-miR-3529-3p, hsa-miR-3609, hsa-miR-361-3p, hsa-miR-3611, hsa-miR-3612, hsa-miR-3614-5p,
hsa-miR-3617-3p, hsa-miR-3622a-3p, hsa-miR-3622a-5p, hsa-miR-3622b-3p, hsa-miR-3650, hsa-miR-3652, hsa-miR-3655, hsa-miR-3659, hsa-miR-365a-5p, hsa-miR-365b-5p, hsa-miR-3663-3p, hsa-miR-3664-3p, hsa-miR-367-5p, hsa-miR-3672, hsa-miR-3686, hsa-miR-3689a-3p, hsa-miR-3689b-3p, hsa-miR-3689c, hsa-miR-3690, hsa-miR-3692-3p, hsa-miR-370-3p, hsa-miR-3714, hsa-miR-374b-3p, hsa-miR-375-3p, hsa-miR-378g,
hsa-miR-3912-3p, hsa-miR-3919, hsa-miR-3924, hsa-miR-3925-5p, hsa-miR-3927-3p, hsa-miR-3929, hsa-miR-3937, hsa-miR-3942-3p, hsa-miR-3944-5p, hsa-miR-3976, hsa-miR-423-3p, hsa-miR-424-5p, hsa-miR-4253, hsa-miR-4257, hsa-miR-4266, hsa-miR-4267, hsa-miR-4269, hsa-miR-4270, hsa-miR-4273, hsa-miR-4276, hsa-miR-4279, hsa-miR-4284, hsa-miR-4286, hsa-miR-4290, hsa-miR-4292,
hsa-miR-4298, hsa-miR-4311, hsa-miR-4314, hsa-miR-4328, hsa-miR-4421, hsa-miR-4422, hsa-miR-4423-5p, hsa-miR-4429, hsa-miR-4430, hsa-miR-4433a-3p, hsa-miR-4435, hsa-miR-4436b-5p, hsa-miR-4437, hsa-miR-4438, hsa-miR-4441, hsa-miR-4446-3p, hsa-miR-4446-5p, hsa-miR-4451, hsa-miR-4453, hsa-miR-4458, hsa-miR-4469, hsa-miR-4474-3p, hsa-miR-4476, hsa-miR-4478, hsa-miR-4482-3p,
hsa-miR-4486, hsa-miR-4500, hsa-miR-4505, hsa-miR-450a-2-3p, hsa-miR-4517, hsa-miR-4518, hsa-miR-451a, hsa-miR-452-3p, hsa-miR-452-5p, hsa-miR-4524a-3p, hsa-miR-4524a-5p, hsa-miR-4524b-3p, hsa-miR-4524b-5p, hsa-miR-4529-5p, hsa-miR-4538, hsa-miR-454-3p, hsa-miR-4635, hsa-miR-4638-3p, hsa-miR-4638-5p, hsa-miR-4640-5p, hsa-miR-4646-5p, hsa-miR-4649-3p, hsa-miR-4650-5p, hsa-miR-4656, hsa-miR-4658,
hsa-miR-4659a-3p, hsa-miR-4659a-5p, hsa-miR-4659b-3p, hsa-miR-4659b-5p, hsa-miR-4661-3p, hsa-miR-4662a-5p, hsa-miR-4665-3p, hsa-miR-4666b, hsa-miR-4667-5p, hsa-miR-4674, hsa-miR-4676-5p, hsa-miR-4677-5p, hsa-miR-4686, hsa-miR-4689, hsa-miR-4691-5p, hsa-miR-4694-3p, hsa-miR-4695-5p, hsa-miR-4697-3p, hsa-miR-4699-3p, hsa-miR-4700-5p, hsa-miR-4701-3p, hsa-miR-4701-5p, hsa-miR-4708-3p, hsa-miR-4709-3p, hsa-miR-4710,
hsa-miR-4716-5p, hsa-miR-4720-3p, hsa-miR-4721, hsa-miR-4722-5p, hsa-miR-4726-5p, hsa-miR-4728-5p, hsa-miR-4733-3p, hsa-miR-4735-3p, hsa-miR-4738-3p, hsa-miR-4738-5p, hsa-miR-4739, hsa-miR-4740-3p, hsa-miR-4749-3p, hsa-miR-4753-3p, hsa-miR-4755-5p, hsa-miR-4758-3p, hsa-miR-4758-5p, hsa-miR-4762-3p, hsa-miR-4768-3p, hsa-miR-4772-3p, hsa-miR-4773, hsa-miR-4776-3p, hsa-miR-4777-5p, hsa-miR-4778-3p, hsa-miR-4779,
hsa-miR-4782-5p, hsa-miR-4784, hsa-miR-4786-5p, hsa-miR-4794, hsa-miR-4796-3p, hsa-miR-4797-5p, hsa-miR-4802-3p, hsa-miR-4802-5p, hsa-miR-4803, hsa-miR-4804-3p, hsa-miR-483-3p, hsa-miR-483-5p, hsa-miR-484, hsa-miR-485-5p, hsa-miR-489-3p, hsa-miR-491-5p, hsa-miR-493-5p, hsa-miR-497-5p, hsa-miR-498-5p, hsa-miR-5006-3p, hsa-miR-500b-3p, hsa-miR-5011-3p, hsa-miR-503-5p, hsa-miR-504-3p, hsa-miR-5047,
hsa-miR-505-5p, hsa-miR-508-3p, hsa-miR-5088-3p, hsa-miR-5093, hsa-miR-5100, hsa-miR-511-5p, hsa-miR-514a-3p, hsa-miR-514b-3p, hsa-miR-516b-5p, hsa-miR-5189-5p, hsa-miR-518c-5p, hsa-miR-518d-5p, hsa-miR-518e-5p, hsa-miR-518f-5p, hsa-miR-5190, hsa-miR-5192, hsa-miR-5193, hsa-miR-519a-3p, hsa-miR-519a-5p, hsa-miR-519b-3p, hsa-miR-519b-5p, hsa-miR-519c-3p, hsa-miR-519c-5p, hsa-miR-519d-3p, hsa-miR-520c-5p,
hsa-miR-520d-5p, hsa-miR-520f-3p, hsa-miR-520g-3p, hsa-miR-521, hsa-miR-522-3p, hsa-miR-522-5p, hsa-miR-523-5p, hsa-miR-524-5p, hsa-miR-526a-5p, hsa-miR-526b-3p, hsa-miR-526b-5p, hsa-miR-532-3p, hsa-miR-532-5p, hsa-miR-539-5p, hsa-miR-543, hsa-miR-544a, hsa-miR-544b, hsa-miR-545-3p, hsa-miR-548ah-5p, hsa-miR-548c-3p, hsa-miR-548s, hsa-miR-551b-5p, hsa-miR-5571-5p, hsa-miR-5583-3p, hsa-miR-5586-3p,
hsa-miR-5590-5p, hsa-miR-5680, hsa-miR-5691, hsa-miR-5693, hsa-miR-5695, hsa-miR-5698, hsa-miR-5699-3p, hsa-miR-5699-5p, hsa-miR-5706, hsa-miR-574-5p, hsa-miR-575, hsa-miR-5787, hsa-miR-580-3p, hsa-miR-583, hsa-miR-588, hsa-miR-589-5p, hsa-miR-590-5p, hsa-miR-597-5p, hsa-miR-6071, hsa-miR-6072, hsa-miR-6076, hsa-miR-6089, hsa-miR-612, hsa-miR-6128, hsa-miR-615-3p,
hsa-miR-615-5p, hsa-miR-619-3p, hsa-miR-619-5p, hsa-miR-623, hsa-miR-625-5p, hsa-miR-627-3p, hsa-miR-642a-5p, hsa-miR-646, hsa-miR-647, hsa-miR-648, hsa-miR-6499-3p, hsa-miR-650, hsa-miR-6500-3p, hsa-miR-6501-5p, hsa-miR-6503-3p, hsa-miR-6506-5p, hsa-miR-6508-3p, hsa-miR-6511a-5p, hsa-miR-6515-5p, hsa-miR-652-3p, hsa-miR-654-3p, hsa-miR-660-3p, hsa-miR-660-5p, hsa-miR-661, hsa-miR-662,
hsa-miR-663a, hsa-miR-664a-5p, hsa-miR-665, hsa-miR-670-3p, hsa-miR-670-5p, hsa-miR-6715b-5p, hsa-miR-6721-5p, hsa-miR-6722-5p, hsa-miR-6731-5p, hsa-miR-6732-5p, hsa-miR-6733-5p, hsa-miR-6734-3p, hsa-miR-6736-3p, hsa-miR-6736-5p, hsa-miR-6738-3p, hsa-miR-6739-3p, hsa-miR-6739-5p, hsa-miR-6741-3p, hsa-miR-6742-3p, hsa-miR-6746-5p, hsa-miR-6747-3p, hsa-miR-6748-3p, hsa-miR-6749-3p, hsa-miR-6752-3p, hsa-miR-6754-5p,
hsa-miR-6756-3p, hsa-miR-6756-5p, hsa-miR-6758-5p, hsa-miR-6760-3p, hsa-miR-6761-5p, hsa-miR-6763-5p, hsa-miR-6764-3p, hsa-miR-6764-5p, hsa-miR-6765-3p, hsa-miR-6765-5p, hsa-miR-6766-5p, hsa-miR-6768-5p, hsa-miR-6769a-3p, hsa-miR-6771-3p, hsa-miR-6771-5p, hsa-miR-6773-3p, hsa-miR-6777-3p, hsa-miR-6778-3p, hsa-miR-6778-5p, hsa-miR-6779-5p, hsa-miR-6780a-5p, hsa-miR-6782-3p, hsa-miR-6783-3p, hsa-miR-6783-5p, hsa-miR-6785-5p,
hsa-miR-6787-3p, hsa-miR-6787-5p, hsa-miR-6790-5p, hsa-miR-6791-3p, hsa-miR-6791-5p, hsa-miR-6792-3p, hsa-miR-6793-3p, hsa-miR-6797-3p, hsa-miR-6797-5p, hsa-miR-6799-5p, hsa-miR-6804-5p, hsa-miR-6805-3p, hsa-miR-6805-5p, hsa-miR-6808-5p, hsa-miR-6809-3p, hsa-miR-6809-5p, hsa-miR-6810-5p, hsa-miR-6812-3p, hsa-miR-6817-3p, hsa-miR-6818-3p, hsa-miR-6823-3p, hsa-miR-6824-3p, hsa-miR-6825-5p, hsa-miR-6827-5p, hsa-miR-6828-3p,
hsa-miR-6829-3p, hsa-miR-6830-3p, hsa-miR-6831-5p, hsa-miR-6832-3p, hsa-miR-6835-3p, hsa-miR-6836-3p, hsa-miR-6838-5p, hsa-miR-6842-3p, hsa-miR-6843-3p, hsa-miR-6845-3p, hsa-miR-6848-3p, hsa-miR-6849-3p, hsa-miR-6852-5p, hsa-miR-6855-5p, hsa-miR-6856-5p, hsa-miR-6857-5p, hsa-miR-6858-3p, hsa-miR-6858-5p, hsa-miR-6860, hsa-miR-6862-5p, hsa-miR-6864-3p, hsa-miR-6864-5p, hsa-miR-6869-5p, hsa-miR-6873-5p, hsa-miR-6875-5p,
hsa-miR-6876-5p, hsa-miR-6879-3p, hsa-miR-6882-5p, hsa-miR-6883-5p, hsa-miR-6884-5p, hsa-miR-6885-5p, hsa-miR-6890-3p, hsa-miR-6890-5p, hsa-miR-6891-3p, hsa-miR-6892-3p, hsa-miR-6893-3p, hsa-miR-6893-5p, hsa-miR-6894-5p, hsa-miR-708-5p, hsa-miR-7106-3p, hsa-miR-7106-5p, hsa-miR-7107-5p, hsa-miR-7108-5p, hsa-miR-711, hsa-miR-7114-5p, hsa-miR-7151-3p, hsa-miR-7153-5p, hsa-miR-7156-3p, hsa-miR-7156-5p, hsa-miR-7159-3p,
hsa-miR-7160-5p, hsa-miR-7162-3p, hsa-miR-744-3p, hsa-miR-744-5p, hsa-miR-759, hsa-miR-765, hsa-miR-766-3p, hsa-miR-767-3p, hsa-miR-767-5p, hsa-miR-769-3p, hsa-miR-769-5p, hsa-miR-7845-5p, hsa-miR-7847-3p, hsa-miR-7851-3p, hsa-miR-8052, hsa-miR-8066, hsa-miR-8079, hsa-miR-8085, hsa-miR-8089, hsa-miR-8485, hsa-miR-874-3p, hsa-miR-875-3p, hsa-miR-876-5p, hsa-miR-877-3p, hsa-miR-889-3p,
hsa-miR-892b, hsa-miR-892c-5p, hsa-miR-9-3p, hsa-miR-9-5p, hsa-miR-92a-1-5p, hsa-miR-93-3p, hsa-miR-93-5p, hsa-miR-935, hsa-miR-939-3p, hsa-miR-939-5p, hsa-miR-940, hsa-miR-942-3p, hsa-miR-944, hsa-miR-98-5p
